Set: LOC1
Species: Saccharomyces cerevisiae
Database: YeastEnrichr library PPI Hubs BioGRID 2018
Set type: interaction partners of the named gene

Genes (100):
- ARX1 (putative hydrolase)
- ASH1 (DNA-binding transcription repressor ASH1)
- BRX1 (ribosome biogenesis protein BRX1)
- CCR4 (CCR4-NOT core exoribonuclease subunit CCR4)
- CGR1 (Cgr1p)
- CIC1 (Cic1p)
- CRM1 (exportin CRM1)
- DBP10 (ATP-dependent RNA helicase DBP10)
- DBP6 (putative ATP-dependent RNA helicase DBP6)
- DBP7 (putative ATP-dependent RNA helicase)
- DHH1 (DExD/H-box ATP-dependent RNA helicase DHH1)
- DRS1 (putative ATP-dependent RNA helicase)
- DSN1 (MIND complex subunit DSN1)
- EBP2 (Ebp2p)
- ELA1 (elongin A)
- ERB1 (ribosome biogenesis protein ERB1)
- FPR3 (peptidylprolyl isomerase FPR3)
- FPR4 (peptidylprolyl isomerase FPR4)
- GAR1 (H/ACA snoRNP pseudouridylase subunit GAR1)
- GIS2 (mRNA-binding translational activator GIS2)
- GLC7 (type 1 serine/threonine-protein phosphatase catalytic subunit GLC7)
- HAP2 (transcription activator HAP2)
- HAS1 (ATP-dependent RNA helicase HAS1)
- HRK1 (putative serine/threonine protein kinase HRK1)
- HRR25 (serine/threonine protein kinase HRR25)
- IPI3 (chromatin-binding/pre-rRNA-processing protein IPI3)
- LOC1 (Loc1p)
- MAK11 (Mak11p)
- MAK21 (RNA-binding ribosome biosynthesis protein MAK21)
- MAK5 (ATP-dependent RNA helicase)
- MLP2 (Mlp2p)
- MPT5 (Mpt5p)
- MRT4 (ribosome assembly factor MRT4)
- MUS81 (Mus81p)
- NAB2 (mRNA-binding protein NAB2)
- NIP7 (ribosome biosynthesis protein NIP7)
- NOC2 (mRNA-binding ribosome synthesis protein NOC2)
- NOC3 (Noc3p)
- NOC4 (ribosome biosynthesis protein NOC4)
- NOG1 (putative GTPase NOG1)
- NOG2 (putative GTPase NOG2)
- NOP12 (rRNA-processing protein NOP12)
- NOP15 (rRNA-binding ribosome biosynthesis protein NOP15)
- NOP16 (Nop16p)
- NOP2 (rRNA (cytosine-C5-)-methyltransferase NOP2)
- NOP4 (mRNA-binding ribosome biosynthesis protein NOP4)
- NOP53 (Nop53p)
- NOP58 (RNA-processing protein NOP58)
- NOP7 (mRNA-binding ribosome synthesis protein NOP7)
- NSA1 (ribosome biosynthesis protein NSA1)
- NSA2 (rRNA-processing protein NSA2)
- NSR1 (Nsr1p)
- NUG1 (RNA-binding GTPase NUG1)
- ORC1 (origin recognition complex subunit 1)
- PRP43 (DEAH-box ATP-dependent RNA helicase PRP43)
- PUF3 (mRNA-binding protein PUF3)
- PUF6 (Puf6p)
- PWP1 (rRNA-processing protein PWP1)
- RLP24 (ATPase-activating ribosome biosynthesis protein)
- RLP7 (Rlp7p)
- RPC82 (DNA-directed RNA polymerase III subunit C82)
- RPF1 (rRNA-binding ribosome biosynthesis protein RPF1)
- RPF2 (rRNA-binding ribosome biosynthesis protein RPF2)
- RPL13B (60S ribosomal protein eL13 RPL13B)
- RPL16A (60S ribosomal protein uL13 RPL16A)
- RPL1A (60S ribosomal protein uL1 RPL1A)
- RPL20A (60S ribosomal protein eL20 RPL20A)
- RPL23A (60S ribosomal protein uL14 RPL23A)
- RPL25 (60S ribosomal protein uL23 RPL25)
- RPL3 (60S ribosomal protein uL3 RPL3)
- RPL30 (60S ribosomal protein eL30 RPL30)
- RPL31A (60S ribosomal protein eL31 RPL31A)
- RPL43B (60S ribosomal protein eL43 RPL43B)
- RPL4B (60S ribosomal protein uL4 RPL4B)
- RPL5 (60S ribosomal protein uL18 RPL5)
- RPL7A (60S ribosomal protein uL30 RPL7A)
- RPL7B (60S ribosomal protein uL30 RPL7B)
- RPL8A (60S ribosomal protein eL8 RPL8A)
- RPL8B (60S ribosomal protein eL8 RPL8B)
- RPL9A (60S ribosomal protein uL6 RPL9A)
- RRP1 (Rrp1p)
- RRP12 (mRNA-binding protein RRP12)
- RRP14 (ribosome biosynthesis protein RRP14)
- RRP15 (rRNA-processing protein RRP15)
- RRP17 (rRNA-processing protein RRP17)
- RRP5 (Rrp5p)
- SGV1 (cyclin-dependent serine/threonine protein kinase SGV1)
- SHE2 (She2p)
- SPB1 (27S pre-rRNA (guanosine2922-2'-O)-methyltransferase)
- SPB4 (ATP-dependent RNA helicase SPB4)
- SPT5 (transcription elongation factor SPT5)
- SRO9 (Sro9p)
- SSF1 (rRNA-binding ribosome biosynthesis protein)
- THP3 (Thp3p)
- TIF6 (translation initiation factor 6)
- TMA16 (Tma16p)
- UBP10 (ubiquitin-specific protease UBP10)
- ULP2 (SUMO protease ULP2)
- VAM6 (Vam6p)
- YTM1 (Ytm1p)
